Organism: Homo sapiens
Source: MSigDB 2026.2.Hs, Human Phenotype Ontology

Members (11):
- AQP4 (aquaporin 4)
- MLC1 (modulator of VRAC current 1)
- PTEN (phosphatase and tensin homolog)
- OPLAH (5-oxoprolinase, ATP-hydrolysing)
- MED12 (mediator complex subunit 12)
- SETD2 (SET domain containing 2, histone lysine methyltransferase)
- FAM111A (FAM111 trypsin like peptidase A)
- PAK1 (p21 (RAC1) activated kinase 1)
- GPRC5B (G protein-coupled receptor class C group 5 member B)
- GNB1 (G protein subunit beta 1)
- HEPACAM (hepatic and glial cell adhesion molecule)

Gene list: HP_POSTNATAL_MACROCEPHALY
Postnatal macrocephaly. The postnatal development of an abnormally large skull (macrocephaly). [https://orcid.org/0000-0002-0736-9199]
Exact source: HP:0005490
